Kinase: ATM (ATM serine/threonine kinase)
Organism: Homo sapiens
Source: KEA3, PhosD.All library
Content: substrates predicted by PhosD

Predicted substrates (1831):
A1CF, AAMP, ABCA1, ABCC3, ABCD3, ABI1, ABI2, ABL1, ABL2, ABR, ACAP1, ACAP2, ACBD6, ACP5, ACVR1, ACVR1B, ACVR2A, ACVRL1, ADAR, ADNP, AEN, AGAP4, AGO1, AGO2, AHR,
AIRE, AKAP8, AKT1, AKT2, ALK, ALS2, ALX1, ALYREF, AMFR, AMHR2, AMPH, ANAPC2, ANAPC4, ANK2, ANKHD1, ANKLE2, ANKRD2, ANKRD24, ANKRD26, ANKRD27, ANKRD28, ANKRD44, ANKZF1, AP1B1, AP2A1,
AP2A2, AP2B1, AP3B1, AP3B2, AP4B1, APBB1, APC, APLF, APTX, ARAF, ARAP1, ARFGEF2, ARHGAP26, ARHGAP4, ARHGDIA, ARHGEF17, ARHGEF2, ARHGEF28, ARHGEF6, ARHGEF7, ARID1A, ARID1B, ARID2, ARID4B, ARIH1,
ARIH2, ARNT, ARNT2, ARR3, ARRB1, ARRB2, ARRDC1, ASAP1, ASAP2, ASAP3, ASB16, ATAD2, ATAD3A, ATAD3B, ATF1, ATF2, ATF3, ATF4, ATF6, ATF7, ATF7IP, ATG16L1, ATM, ATP5F1B, ATR,
ATXN10, ATXN2, ATXN7, AURKA, AURKB, AURKC, B2M, BACH1, BAG1, BAG3, BAG6, BAHD1, BAIAP2L1, BARD1, BATF, BATF3, BAZ1B, BAZ2A, BBX, BCAR1, BCAR3, BCL11A, BCL11B, BCL3, BCL6,
BCOR, BCR, BHLHE41, BIN1, BIRC2, BIRC3, BLM, BMAL1, BMI1, BMP2K, BMPR1A, BMPR2, BMX, BOC, BRAF, BRAP, BRAT1, BRCA1, BRD1, BRD10, BRD2, BRD4, BRD7, BRD8, BRIP1,
BRPF3, BRSK2, BRWD1, BSG, BTBD2, BTK, BTRC, BUB1, BUB1B, BUB3, BZW2, CAB39, CAB39L, CAMK2A, CAMK2D, CAMKK2, CAND1, CAPN5, CASK, CBL, CBLB, CBLC, CBX1, CBX3, CBX4,
CBX5, CBX6, CBX7, CBX8, CCAR1, CD19, CD2, CD2AP, CD3D, CD4, CDC14B, CDC20, CDC42BPB, CDC5L, CDC6, CDC7, CDK1, CDK12, CDK13, CDK16, CDK18, CDK19, CDK2, CDK20, CDK3,
CDK4, CDK5, CDK7, CDK8, CDK9, CDKL5, CDKN2A, CDKN2B, CDKN2C, CDKN2D, CDON, CDX2, CDYL, CEBPA, CEBPB, CEBPD, CEBPE, CEBPG, CEBPZ, CELF1, CENPA, CENPS, CFTR, CHAMP1, CHD1L,
CHD3, CHD4, CHD7, CHD8, CHEK1, CHEK2, CHFR, CHL1, CHN2, CHTF18, CHUK, CIAO1, CILK1, CIP2A, CKAP5, CLASP1, CLASP2, CLK2, CLK3, CLOCK, CLTC, CNKSR1, CNOT4, CNOT7, CNOT8,
CNOT9, CNTFR, CNTN2, CNTN4, COP1, COPA, COPG1, COPS2, COPS3, COPS4, COQ8A, CORO1A, CORO1B, CPNE1, CPNE2, CPNE3, CPNE7, CPSF2, CPSF3, CPSF6, CPSF7, CREB1, CREB5, CREBBP, CREBZF,
CREM, CRK, CRKL, CRX, CSE1L, CSK, CSNK1A1, CSNK1A1L, CSNK1D, CSNK1E, CSNK2A1, CSNK2A2, CSTF1, CSTF2, CTCF, CTCFL, CTDP1, CTNNB1, CTNNBL1, CTNND1, CTNND2, CTTN, CUL1, CUL2, CUL3,
CUL4A, CUL4B, CUL5, CUL7, CUL9, CUX1, CXADR, CXXC1, CXXC5, CYLD, DAAM1, DAB2IP, DAPK1, DAPK3, DAW1, DAXX, DAZAP1, DBF4, DBF4B, DBNL, DCAF1, DCAF10, DCAF11, DCAF6, DCAF7,
DCLRE1A, DCLRE1B, DCLRE1C, DCUN1D1, DDB1, DDB2, DDIT3, DDX1, DDX17, DDX18, DDX19A, DDX19B, DDX21, DDX23, DDX24, DDX31, DDX39A, DDX39B, DDX3X, DDX41, DDX46, DDX47, DDX5, DDX50, DDX54,
DEK, DEPDC1B, DGCR8, DHX15, DHX30, DHX36, DHX37, DHX9, DIAPH3, DICER1, DIDO1, DLG1, DLG5, DMAP1, DMD, DMTF1, DNMT1, DNMT3A, DNMT3B, DOCK2, DOCK3, DPF1, DPF2, DPF3, DTX1,
DTX2, DTX3L, DUSP15, DUSP26, DUSP9, DVL1, DVL2, DVL3, DYNC1H1, DYNC1I1, DYNC1I2, DYRK1A, DYRK1B, DYRK2, DYRK4, DZIP1, DZIP3, E2F1, E2F2, E2F3, E2F4, E2F5, E2F8, ECT2, EDC4,
EEA1, EED, EEF2, EFS, EFTUD2, EGFR, EGR1, EHMT1, EHMT2, EIF1AX, EIF2A, EIF2AK1, EIF2AK2, EIF2AK4, EIF2S1, EIF3B, EIF3E, EIF3I, EIF4A1, EIF4A2, EIF4A3, EIF4B, EIF4G1, EIF4G2, EIF4G3,
EIF5A, ELAVL1, ELAVL3, ELAVL4, ELF1, ELK1, ELK4, ELOB, ELOC, EMB, EMX1, EP300, EP400, EPAS1, EPHA3, EPHA4, EPHB1, EPHB2, EPS8, ERBB2, ERBB3, ERBB4, ERCC3, ERCC6, ERG,
ERN1, ESRP2, ESYT1, ETHE1, ETS1, ETS2, ETV5, EWSR1, EXOSC10, EXOSC7, EXOSC8, EYA1, EYA3, EZH2, FAF2, FAN1, FANCM, FAU, FBH1, FBXL12, FBXL15, FBXO11, FBXO2, FBXO21, FBXO25,
FBXO3, FBXO30, FBXO31, FBXO32, FBXO4, FBXO42, FBXO44, FBXO6, FBXW11, FBXW2, FBXW7, FBXW8, FCHSD2, FEM1B, FES, FGR, FHOD1, FLI1, FLNA, FLNB, FLNC, FLT3, FLT4, FN1, FOS,
FOSB, FOSL1, FOSL2, FOXF2, FOXG1, FOXJ3, FOXO1, FOXO3, FRK, FTH1, FUBP1, FUBP3, FUS, FXR1, FXR2, FYB1, FYCO1, FYN, G3BP1, G3BP2, GABPA, GCN1, GEMIN5, GFI1, GIT1,
GIT2, GLI1, GLI2, GLI3, GLS, GNB2, GPANK1, GPATCH8, GPN1, GPS1, GRB10, GRB2, GRK2, GRK4, GRK5, GRWD1, GSK3A, GSK3B, GSPT2, GSX2, GTF2E1, GTF2E2, GTF2F2, GTF3A, GTF3C2,
H1-0, H1-1, H1-2, H1-3, H2AC1, H2AC18, H2AC20, H2AC21, H2AC4, H2AJ, H2AX, H2AZ2, H2BC1, H2BC10, H2BC11, H2BC12, H2BC13, H2BC14, H2BC15, H2BC17, H2BC18, H2BC21, H2BC26, H2BC3, H2BC5,
H2BC9, H3-3A, H3-4, H3C1, H3C13, H4C16, HAND2, HAVCR2, HBP1, HCFC1, HCK, HCLS1, HDAC6, HDGF, HDGFL2, HDLBP, HEATR1, HECTD3, HECW1, HECW2, HELLS, HERC1, HERC2, HERPUD1, HGS,
HIC2, HIF1A, HIF1AN, HIF3A, HINFP, HIPK1, HIPK2, HIPK3, HLA-A, HLA-B, HLA-DQA1, HLA-DRB1, HLTF, HMBOX1, HMG20B, HMGB1, HMGB2, HNF1A, HNF1B, HNRNPA0, HNRNPA1, HNRNPA2B1, HNRNPA3, HNRNPAB, HNRNPC,
HNRNPCL1, HNRNPD, HNRNPDL, HNRNPF, HNRNPH1, HNRNPH2, HNRNPH3, HNRNPK, HNRNPL, HNRNPM, HNRNPR, HNRNPU, HNRNPUL1, HNRNPUL2, HOXA10, HOXA13, HOXA3, HOXA5, HOXB1, HOXB2, HOXB3, HOXB4, HOXB6, HOXB7, HOXB9,
HOXC11, HOXC4, HOXC8, HOXD10, HOXD4, HP1BP3, HSF1, HSF4, HSP90AA1, HSP90AB1, HSP90B1, HSPBP1, HTT, HUWE1, IFI16, IFNAR1, IFNAR2, IGF1R, IGF2BP1, IGF2BP3, IGFBP7, IKBKB, IKBKE, IKBKG, IKZF1,
IKZF2, IKZF3, IKZF4, ILK, INF2, ING1, ING2, ING4, ING5, INPP4A, INPPL1, IPO5, IPO7, IPO9, IQGAP1, IRAK1, IRAK4, IRF1, IRF2, IRF2BP1, IRF3, IRF5, IRF7, IRX5, ISG15,
ITCH, ITGB4, ITK, ITSN1, ITSN2, JAK1, JAK2, JAK3, JDP2, JMJD1C, JMJD6, JUN, JUNB, JUND, JUP, KAT2A, KAT2B, KAT5, KAT6A, KAT7, KAT8, KATNA1, KCMF1, KCND3, KCTD15,
KCTD5, KDM1A, KDM1B, KDM2A, KDM3A, KDM3B, KDM4D, KDM6A, KDM6B, KEAP1, KHDRBS1, KHDRBS2, KHDRBS3, KHSRP, KIF1A, KIFAP3, KIT, KLF1, KLF11, KLF13, KLF16, KLF2, KLF4, KLF5, KLF6,
KLF8, KLF9, KLHL12, KLHL20, KLHL27, KLHL42, KMT2A, KMT2B, KMT2C, KMT2D, KMT2E, KMT5A, KPNA1, KPNA2, KPNA3, KPNA4, KPNA6, KPNB1, KRR1, L3MBTL1, L3MBTL3, LARP7, LASP1, LATS1, LATS2,
LCK, LCP2, LEF1, LEMD3, LGALS3BP, LIG1, LIG3, LIG4, LILRA3, LONRF1, LRBA, LRIG1, LRRK1, LRRK2, LRSAM1, LYN, LZTR1, MACROH2A1, MAFG, MAFK, MAGI2, MAGI3, MALT1, MAP2K1, MAP2K2,
MAP2K4, MAP2K6, MAP3K1, MAP3K14, MAP3K2, MAP3K3, MAP3K5, MAP3K7, MAP4K1, MAP4K5, MAPK1, MAPK10, MAPK11, MAPK12, MAPK13, MAPK14, MAPK3, MAPK6, MAPK7, MAPK8, MAPK8IP2, MAPK9, MAPKAPK2, MAPKAPK5, MARK1,
MARK2, MARK4, MAST1, MAST2, MAST3, MAST4, MATK, MATR3, MAX, MBD1, MCM2, MCM3AP, MCM4, MCM5, MCM6, MCM7, MCPH1, MCRS1, MDC1, MDM4, MDN1, MECOM, MED1, MED16, MEIS1,
MEIS2, MERTK, MET, MGA, MGRN1, MIB1, MIB2, MIDEAS, MIER1, MIS18BP1, MITF, MKI67, MKNK1, MKRN1, MKRN3, MLH1, MLH3, MLKL, MLLT6, MMS19, MN1, MNAT1, MNDA, MOK, MORF4L1,
MRE11, MRPS12, MRPS5, MRPS9, MRTFA, MRTFB, MSC, MSH6, MSI2, MSL2, MSL3, MSX1, MTA1, MTA2, MTA3, MTF1, MTF2, MTHFSD, MTOR, MTREX, MUL1, MVK, MXD1, MXD4, MYB,
MYBBP1A, MYBL2, MYC, MYCN, MYEF2, MYO1E, MYO1F, MYOCD, MYOD1, MYOF, MYOG, N4BP2, NABP2, NACC2, NBEA, NBN, NCBP1, NCF2, NCF4, NCK1, NCKIPSD, NCOA1, NCOA2, NCOA3, NCOR1,
NCOR2, NCR3, NEB, NEDD1, NEDD4, NEDD4L, NEDD8, NEDD9, NEK1, NEK2, NEK6, NEK8, NEK9, NEUROG1, NEUROG2, NF1, NFASC, NFAT5, NFATC1, NFATC2, NFE2, NFE2L2, NFKB1, NFKB2, NFKBIA,
NFKBIB, NFKBIE, NFYB, NFYC, NHEJ1, NIPBL, NKX2-1, NKX3-1, NKX3-2, NLE1, NLK, NMI, NOC2L, NOL10, NOMO1, NOMO3, NONO, NOTCH1, NOTCH2, NOTCH3, NOTCH4, NOXA1, NPAS2, NPC2, NPLOC4,
NRBP1, NSD2, NSD3, NSFL1C, NTPCR, NTRK1, NUAK1, NUB1, NUCLEOLIN, NUFIP1, NUP214, OBSL1, OPTN, ORC1, ORC4, PA2G4, PABPC1, PABPC4, PABPN1, PACSIN2, PAIP1, PAIP2, PAK1, PAK2, PAK3,
PAK4, PALB2, PALLD, PALS2, PAN2, PARN, PARP1, PARP10, PARP12, PARP14, PARP4, PASK, PATZ1, PAX2, PAX3, PAX5, PAX6, PAX8, PAXIP1, PBK, PBRM1, PBX1, PCBP1, PCBP2, PCGF2,
PCGF6, PCLO, PDCD11, PDCD4, PDGFRA, PDGFRB, PDS5A, PDS5B, PDX1, PEG3, PER1, PER2, PER3, PES1, PEX10, PHC2, PHF1, PHF10, PHF12, PHF20, PHF8, PHKG2, PHOX2A, PI4K2A, PIAS1,
PIAS2, PIAS3, PIAS4, PIK3C2A, PIK3C2B, PIK3C3, PIK3CB, PIK3R1, PIK3R2, PILRB, PIM2, PIN1, PIWIL1, PJA1, PKN2, PKP2, PKP3, PLAA, PLAGL1, PLCG1, PLK1, PLK3, PLRG1, PML, PMS1,
PMS2, PNKP, PNO1, POGZ, POLA1, POLD1, POLE, POLE3, POLE4, POLK, POLR2D, POLR2G, POLR2H, POLR2L, POLR3F, POT1, POTEE, POU1F1, POU2F1, POU3F2, POU5F1, PPARGC1A, PPFIBP1, PPP1CA, PPP1CB,
PPP1CC, PPP1R12A, PPP1R13B, PPP1R13L, PPP2CA, PPP2CB, PPP2R1A, PPP2R1B, PPP2R2A, PPP2R2B, PPP2R2D, PPP2R5A, PPP2R5B, PPP2R5C, PPP2R5D, PPP2R5E, PPP3CA, PPP3CB, PPP3CC, PPP4C, PPP4R3B, PPP6C, PQBP1, PRAM1, PRDM2,
PRDM6, PREB, PRKAA1, PRKAA2, PRKACA, PRKCA, PRKCB, PRKCD, PRKCE, PRKCI, PRKCQ, PRKCZ, PRKD1, PRKD3, PRKDC, PRKG1, PRKN, PRMT2, PRMT3, PROX1, PRPF19, PRPF4, PRPF40A, PSG9, PSIP1,
PSMC1, PSMC3, PSMC4, PSMC5, PSMD1, PSMD10, PSMD11, PSMD2, PSMD3, PSMD6, PSPC1, PSTPIP1, PTBP1, PTBP2, PTCRA, PTEN, PTK2, PTK2B, PTPN11, PTPN6, PTPRO, PUF60, PUM1, PWP1, QKI,
RACGAP1, RACK1, RAD17, RAD18, RAD23A, RAD23B, RAD50, RAD51, RAD51D, RAD54B, RADX, RAE1, RAF1, RAG1, RAI14, RALY, RALYL, RANBP2, RANGAP1, RASA1, RASSF1, RASSF2, RASSF5, RAVER1, RBBP4,
RBBP5, RBBP7, RBBP8, RBCK1, RBFOX2, RBM10, RBM14, RBM15, RBM15B, RBM17, RBM23, RBM25, RBM26, RBM27, RBM33, RBM34, RBM39, RBM4, RBM48, RBM5, RBM8A, RBMX, RBMXL2, RBMY1A1, RBPJ,
RBPMS, RBX1, RCC1, RCHY1, RCOR1, RECQL4, RECQL5, REL, RELA, RELB, RELCH, REST, RET, REV1, REV3L, RFC1, RFC2, RFC3, RFC4, RFC5, RFFL, RFWD3, RFX1, RFX3, RHOXF2,
RIC8A, RICTOR, RIF1, RIGI, RIMS1, RIN1, RIN3, RING1, RIOK2, RIPK1, RIPK2, RIPK3, RLIM, RMND5B, RNASEH1, RNF10, RNF103, RNF11, RNF111, RNF126, RNF128, RNF144A, RNF144B, RNF168, RNF183,
RNF19A, RNF2, RNF20, RNF31, RNF34, RNF39, RNF40, RNF7, RNF8, RNGTT, ROBO1, ROR2, ROS1, RPA1, RPA2, RPA3, RPA4, RPGR, RPGRIP1, RPL14, RPL23A, RPL27, RPL6, RPL8, RPS11,
RPS16, RPS2, RPS24, RPS27A, RPS3, RPS6KA1, RPS6KA2, RPS6KA3, RPS6KA4, RPS6KA5, RPS6KB1, RPS6KB2, RPTOR, RRM2, RRM2B, RRP12, RSF1, RUFY1, RUNX1, RUNX2, RUNX3, RUSC1, RUSC2, RUVBL1, RUVBL2,
RYBP, RYK, SACS, SAFB, SAFB2, SALL1, SARNP, SART3, SASH1, SATB1, SATB2, SAV1, SCAF4, SCMH1, SDAD1, SDK2, SEH1L, SELENBP1, SEMA4G, SEMA7A, SETD2, SETD7, SETDB1, SETMAR, SF1,
SF3A1, SF3A2, SF3B1, SF3B2, SF3B3, SF3B4, SFPQ, SGK1, SGK3, SH2B1, SH2D2A, SH3BP2, SH3GL2, SH3GL3, SH3GLB1, SH3GLB2, SH3KBP1, SHANK3, SHARPIN, SHB, SHC1, SHD, SHE, SHPRH, SIK1,
SIK2, SIX4, SIX5, SKIC8, SKP1, SKP2, SLF1, SLIRP, SLX4, SMAD1, SMAD2, SMAD3, SMAD4, SMAD5, SMAD6, SMAD7, SMAD9, SMARCA2, SMARCA4, SMARCA5, SMARCAD1, SMARCAL1, SMARCC1, SMARCC2, SMARCD1,
SMARCD2, SMARCD3, SMARCE1, SMC1A, SMC2, SMC3, SMC4, SMURF1, SMURF2, SMYD2, SNAI1, SNAI2, SNIP1, SNRK, SNRNP200, SNRNP40, SNRNP70, SNRPA, SNX17, SNX18, SNX9, SOCS1, SORBS1, SORBS2, SORBS3,
SOS1, SOS2, SOWAHC, SOX10, SOX2, SOX30, SOX4, SOX5, SOX8, SOX9, SP1, SP100, SP2, SP3, SP4, SP5, SPAG9, SPAST, SPDEF, SPEN, SPG7, SPI1, SPIB, SPOP, SPRTN,
SPTA1, SPTAN1, SQSTM1, SRBD1, SRC, SRCAP, SREBF1, SREBF2, SRPK1, SRPK2, SRSF1, SRSF10, SRSF11, SRSF2, SRSF3, SRSF4, SRSF6, SRSF9, SSB, SSBP1, SSRP1, SSX2, SSX4, STAG1, STAG2,
STAG3, STAM, STAM2, STAP2, STAT1, STAT2, STAT3, STAT4, STAT5A, STAT5B, STAT6, STK11, STK24, STK25, STK3, STK33, STK4, STN1, STRADA, STRADB, STRAP, STRN, STRN3, STUB1, SUMO1,
SUMO2, SUMO3, SUMO4, SUPT3H, SUPT6H, SUV39H1, SUV39H2, SUZ12, SYK, SYMPK, SYNCRIP, SYNJ2, SYT1, SYVN1, TAB2, TAB3, TAF1, TAF15, TAF1C, TAF2, TAF4, TAF5, TAF5L, TAF6, TAF6L,
TAF9, TAF9B, TAL1, TAOK3, TARDBP, TAX1BP1, TBCD, TBK1, TBL1X, TBL3, TBP, TBX21, TBX5, TCERG1, TCF12, TCF20, TCF3, TCF4, TCF7L2, TCFL5, TDRD3, TEC, TEK, TEP1, TERF1,
TERF2IP, TEX10, TFAP4, TFCP2, TFDP1, TFDP2, TFE3, TGFBR1, TGFBR2, TGIF1, TGM3, THAP12, THOC3, THOC6, TIAL1, TIPARP, TLE1, TLE4, TLK1, TNK2, TNKS, TNKS2, TNPO1, TNPO2, TNPO3,
TNRC6A, TNRC6B, TOE1, TOLLIP, TONSL, TOP2A, TOP2B, TOPBP1, TOPORS, TOR1B, TOX4, TP53, TP53BP1, TP53BP2, TP53RK, TP63, TP73, TPTE2, TRAF2, TRAF3, TRAF4, TRAF6, TRAP1, TRERF1, TRIB1,
TRIB3, TRIM13, TRIM16, TRIM21, TRIM22, TRIM23, TRIM24, TRIM25, TRIM27, TRIM28, TRIM29, TRIM31, TRIM33, TRIM37, TRIM39, TRIM40, TRIM41, TRIM46, TRIM49, TRIM5, TRIM51, TRIM54, TRIM55, TRIM59, TRIM63,
TRIM74, TRIM8, TRIP10, TRIP12, TRIP13, TRPC5, TRPS1, TRPV4, TRPV5, TRRAP, TSFM, TSSK1B, TSSK4, TSSK6, TTBK2, TTF1, TTF2, TTI1, TTI2, TTK, TTN, TULP4, TUT1, TWIST1, TWIST2,
TXNIP, TYRO3, U2AF1, U2AF2, U2SURP, UACA, UBA52, UBAP2L, UBASH3B, UBB, UBD, UBE2K, UBE3A, UBE4A, UBE4B, UBL4A, UBL7, UBQLN1, UBQLN4, UBR4, UBR5, UBXN1, UBXN7, UHMK1, UHRF1,
UHRF2, ULK1, UNC119, UNKL, UPF2, USF1, USF2, USH2A, USP10, USP11, USP12, USP13, USP14, USP15, USP19, USP2, USP20, USP21, USP25, USP28, USP29, USP32, USP33, USP34, USP36,
USP39, USP4, USP42, USP49, USP5, USP50, USP51, USP53, USP7, USP8, USP9X, UTP20, UTRN, VAV1, VCAM1, VCP, VPREB1, VRK1, VRK2, WAC, WAPL, WBP4, WDHD1, WDR18, WDR20,
WDR3, WDR33, WDR37, WDR4, WDR43, WDR48, WDR5, WDR59, WDR6, WDR62, WDR77, WDR82, WNK1, WRAP73, WRN, WRNIP1, WT1, WWC1, WWOX, WWP1, WWP2, XBP1, XIAP, XPO1, XPO5,
XPO7, XRCC1, XRCC4, XRCC6, YAP1, YBX1, YOD1, YY1, ZAP70, ZBTB1, ZBTB10, ZBTB14, ZBTB16, ZBTB17, ZBTB2, ZBTB3, ZBTB4, ZBTB44, ZBTB48, ZBTB7A, ZBTB7B, ZDHHC17, ZEB1, ZEB2, ZER1,
ZFP57, ZFPM2, ZFR, ZFYVE9, ZHX1, ZIC2, ZMIZ1, ZMYND11, ZMYND8, ZNF10, ZNF133, ZNF140, ZNF148, ZNF165, ZNF184, ZNF197, ZNF2, ZNF224, ZNF24, ZNF251, ZNF274, ZNF280D, ZNF281, ZNF326, ZNF35,
ZNF350, ZNF354A, ZNF382, ZNF383, ZNF385A, ZNF420, ZNF423, ZNF428, ZNF436, ZNF451, ZNF496, ZNF510, ZNF512B, ZNF521, ZNF638, ZNF668, ZNF676, ZNF689, ZNF74, ZNF76, ZNF768, ZNF787, ZNF790, ZNF8, ZNF827,
ZNF92, ZRANB2, ZSCAN18, ZSCAN21, ZSCAN4, ZZZ3
